Disease: neurologic, endocrine, and pancreatic disease, multisystem, infantile-onset 2
Species: Homo sapiens
Database: GenCC gene-disease validity submissions
Identifier: MONDO:0030375

Genes (1):
- YARS1 (tyrosyl-tRNA synthetase 1): strong (autosomal recessive, Labcorp Genetics (formerly Invitae)) PMID:27633801 PMID:29232904; strong (autosomal recessive, PanelApp Australia) PMID:19561293 PMID:27633801; supportive (autosomal recessive, Orphanet) PMID:34536092 PMID:40608960
